Set: fzd4
Species: Homo sapiens
Database: Harmonizome dataset GeneRIF Biological Term Annotations
Description: frizzled class receptor 4. This gene is a member of the frizzled gene family. Members of this family encode seven-transmembrane domain proteins that are receptors for the Wingless type MMTV integration site family of signaling proteins. Most frizzled receptors are coupled to the beta-catenin canonical signaling pathway. This protein may play a role as a positive regulator of the Wingless type MMTV integration site signaling pathway. A transcript variant retaining intronic sequence and encoding a shorter isoform has been described, however, its expression is not supported by other experimental evidence. [provided by RefSeq, Jul 2008] (NCBI Entrez Gene Database, 8322)
Set type: biological term
Association: gene-biological term associations from literature-supported statements describing functions of genes
Measurement: association by literature curation

Genes (7):
- FZD4 (frizzled class receptor 4)
- ERG (ETS transcription factor ERG)
- MIR493 (microRNA 493)
- COL2A1 (collagen type II alpha 1 chain)
- LRP5 (LDL receptor related protein 5)
- RHOC (ras homolog family member C)
- NDP (norrin cystine knot growth factor NDP)
